Organism: Homo sapiens
Source: GeneSigDB
Tissue: Breast
Study organism: Human
Platform: affy_U133Plus2
Source paper: PMID 17389037, Tab61

Genes (173):
ACTA2, ADAM12, ADAMTS5, AEBP1, AMDHD1, ANXA3, APLP2, ASAP1, ASPN, AZGP1, BGN, BHLHE41, BORCS7, BTN3A3, C5AR1, CA2, CAP2, CCN4, CD36, CDH1, CDK8, CGNL1, CHL1, CHPT1, CLIC6,
CNN1, CNOT7, COL10A1, COL11A1, COL12A1, COL1A1, COL1A2, COL3A1, COL4A1, COL4A2, COL5A1, COL5A2, COL6A3, COL8A1, COMP, CPB1, CRYZ, CTHRC1, CXCR4, CYB5R2, CYP2J2, CYP4X1, DERA, DLEU2, DMD,
DNAAF4, DST, ECT2, EGFR, EHF, ELF5, EPPK1, ESD, FAM3B, FAM76B, FBN1, FBXO3, FHOD3, FMO5, FN1, FNDC1, GABRP, GMFB, GNA13, GPM6B, GRIA2, HAUS1, HSDL2, ID4, IFI44,
IL17RB, IL20RA, INVS, ISM1, ITGA2, JUP, KBTBD7, KCTD18, KRT14, KRT15, KRT5, LAMB1, LAMB3, LCP2, LINC00472, LOX, LRRC15, LYPD6, LYZ, MEX3C, MGST1, MIR1245A, MMP11, MMP2, MPPED2,
MUC6, MXRA5, MYBPC1, MYH11, MYLK, N4BP2L1, NACA, NEAT1, NPTN, NTRK2, OXTR, PABPC1L, PAPOLA, PAWR, PDE8A, PDK4, PDZK1, PERP, PGR, PI15, PIGR, PIP, POSTN, PPP4R4, PPP6C,
PRRX1, PTK2, RAB1A, RAB26, RABEP2, RFTN1, RGS1, RYR3, SAR1B, SERPINA1, SFRP1, SFRP2, SFRP4, SGK3, SLC25A43, SLC71A1, SMAD2, SORL1, SPP1, SRPX, STC2, STK39, SULF2, SYNM, TACC3,
TAGAP, THBS2, THBS4, THRB, TM4SF18, TMEM119, TMEM65, TOM1L1, TRIM2, TRIM29, TSPAN5, TULP4, TYMS, UBE2E3, UGCG, USP31, VCAN, VPS35, WIF1, WIPF1, WLS, ZNF805, ZNF823

Signature: Breast_Turashvili07_208genes
Differentially expressed probe sets between lobular carcinoma (Tlob) and normal lobular (L) cells found by both rank products and pairwise analysis.
